Organism: Homo sapiens
Source: Harmonizome dataset CCLE Cell Line Gene Expression Profiles
Set type: cell line
Association: gene-cell line associations by differential expression of gene across cell lines
Measurement: gene expression by microarray

High expression (616):
RANBP3L, COMMD10, NKAIN1, LOC728024, ABCC11, PIK3R1, ANKRD26, PLPBP, LRTOMT, DCPH1, BRF2, RMND1, ZBTB6, COX18, RAB30, NAT1, ATP6V1G1, UGT2B15, SLC9A7, FBXO36, KIAA0825, GRB14, MLF1, GRPR, NPY1R,
ERLIN2, ANKRD30B, AGGF1, UBQLNL, PIGN, AIMP1, RELCH, ARHGAP36, SCN11A, ANKRD30A, IGFBP5, RAB11FIP1, SLC30A5, FAM174A, SPOPL, SPIN3, FSIP1, TSN, LOC401052, CENPC, UBA6, YTHDC2, LYSMD3, HDAC11, FPGT,
ESR1, CCDC170, NIFK, MTERF2, TFF3, TMEM64, RABEP1, LOC100294362, SLC39A6, ZNF680, WWP1, RNF11, DCAF10, REEP5, PGGT1B, IGSF1, ARHGAP39, NUDT12, ELP2, SCUBE2, SPMIP5, SUB1, AGR3, HSD17B4, DRC4,
ANKRD17, GLYATL1, VPS4B, FRS2, STARD10, KIFC2, ERICH3, ZNF572, SLC5A12, FYB2, TMEM50B, COG7, MIR9-2HG, LOC100506351, TMED7, PRCP, TMEM9B, ZMYND11, PCMT1, SLC35D4, DNAJC19, MGC34800, CLSTN2, TUG1, NAF1,
SYCP2, CATSPERG, SUSD4, CCSER1, PLCD4, RAB18, FSIP2, GLYATL2, LINS1, STH, GFRA1, CST9L, MFN1, EED, CYP4B1, CYP4Z2P, TFAP2C, LIN7C, AMFR, IFT70A, CRNKL1, CAPN7, ETNK2, TMEM161B, DNALI1,
PVALB, MON2, ANKRD50, ETFBKMT, EFHD1, ARL1, BTF3, SREK1, DYNLRB2, ZYG11A, FEM1C, CSNK1G3, DNAJC1, SS18L1, ZCCHC2, NRIP1, AP1G1, DACH2, ZNF626, IRX5, AGTR1, GFM2, MCCC2, GRSF1, AFF3,
IL20, TMEM167A, PJA2, CREBZF, CETN3, LAMTOR1, PPCS, XBP1, KGD4, GPR158, GARNL3, TTC14, H2AJ, ERVK13-1, SCN1A, PGR, AFP, CCDC34, ABCA12, GP2, MACIR, KIF18A, SRP19, IL17RC, ABCC12,
AR, SERTAD3, MYSM1, ACTR6, KIAA0319L, COPS9, FAAH2, SMIM7, SUMO4, NDUFA2, LMAN1, CCDC83, SNED1, TTC39A, ZNF563, MGP, TESK2, CSAD, SCP2, SERPINA6, SCYL2, ZNF24, COX6C, NUMA1, C2orf76,
CRNDE, CETN2, DEGS2, SLITRK4, SUCO, SFXN2, NHERF1, DSCAM-AS1, CFAP20DC, LMLN, ALB, ZNF140, PON1, IL1R1, GABRB2, C5AR2, COMMD3, MPPED2, ZNF552, ELAPOR1, MZT2B, ZNF615, EPB41L4A, CITED1, SH3BGR,
EXD1, ADNP, SEC14L2, MAFG-AS1, TRMT112, RNF139, DMXL1, ADAM32, GIN1, UGT2B17, THRSP, PNLIPRP2, GPX4, RIBC1, REPS2, RGS7, CDC14A, TCTN1, ZNF396, ISOC1, RALGPS1, ZNF701, FAR1, ZNF254, UQCR10,
ATMIN, CPB1, TENT2, PTPA, SLAIN2, ZNF92, HAO2, ZNF611, SKIC3, LARGE1, MAGED2, DCXR, CPAMD8, CYP4Z1, ZNF32, DNAI7, C17orf58, FGF10, FOLH1, TMEM38B, NR3C2, NIPSNAP3A, CAND1, ZNF91, LOC153684,
ATP5F1C, BBOF1, EOLA2, TEAD2, ZNF44, GALNT6, NPIPB15, ZNF14, BRK1, C2orf15, EPB41L5, TMEM59, INPP5J, NOD2, ARFGEF2, FAAH, CWH43, GATA3, TXNDC16, CDSN, ENHO, ZNF75D, TMEM164, ZNF138, POC5,
FMO5, GSTA3, BNIPL, CASTOR1, CFAP119, FBXO25, SHISA6, LRP2, GPR137C, GNPNAT1, SELENOP, FGD5-AS1, ZFYVE16, ABCC5, PYROXD1, RERG, NOS1AP, IER3IP1, RAD17, KIF26B, SKP1, EDARADD, TFF1, MEGF9, MEAF6,
COX7C, ARFIP2, TRIM3, KLF8, RETREG3, SIAH1, SHISA2, ETFRF1, USP37, DHTKD1, EMC2, SLC22A17, RHOT1, TMEM263, CCDC117, TBK1, GHR, RAB5B, FZD4, AKAP5, PIP, WDR45B, RAB6A, ZBTB8A, CCDC125,
PPP4C, CRISPLD1, NPDC1, ZNF214, CHD1, ACER3, POLK, HIPK3, ABCC13, PSMD5, FCHO2, KLHDC1, SRFBP1, EFR3A, ANKRD13C, STX17, MGST3, BPIFA4P, SUSD3, CCDC90B, SLC4A8, TBX22, CROT, TBC1D9, APC,
LOC285627, CLOCK, RBM39, CIPC, ST6GALNAC2, PRLR, TMCO1, TMEM126B, PRPF18, ZNF33A, GOLT1B, ETNK1, RNF14, PATZ1, ALDH3B2, WDR41, HECTD2, CTTNBP2, STK36, CMAS, MAP3K2, TOGARAM1, HID1, ACBD5, PEX2,
JKAMP, C16orf46, BRDT, ZNF252P, TEX9, FLJ38379, TMEM135, TYW2, TOPORS, NPY5R, LHX9, CCDC160, CMYA5, ELOVL2, CNOT6, RASA1, SOX3, HPX, AMN1, EXOSC3, CALCR, TAT, ZNF780A, FKBP4, HS6ST3,
LSM3, ADGRB2, UBXN4, TXLNB, MBLAC2, GASK1A, PAK1, BRINP2, SLITRK6, ARFGEF3, ZMPSTE24, ZHX1, PPIL4, TAL2, CANT1, NR2C2AP, LOC100130992, FBXO45, MUCL1, TRIL, DTWD2, USP16, DENND1B, PTP4A2, NDUFB6,
ZNF587, MED21, MSH3, SHANK2, PHF20L1, SCAMP1, NPNT, TRPS1, CHURC1, AKR1E2, PLEKHF2, ME3, GABRA1, EFCAB6, NDUFA1, TIMM10B, FOXI1, SPDEF, MRPS30, SLC24A3, ATP6V0B, IFT52, RASSF8, PIGX, MYRFL,
AAMDC, IMMP1L, TMEM126A, SRARP, PTGER3, SERP1, RHBG, RUFY3, SERPINA5, ATG16L1, COX5B, UPRT, FBXO3, H2AC8, ATP2C2, SLC39A11, EAPP, LMBRD2, CREB3L4, ZBTB41, ZNF652, ZNF236, PCDHB4, CERS4, LOC692247,
SAYSD1, POLI, SYT9, MINDY3, NDUFA5, NCAM2, GFOD2, CYTH2, EMP2, GID8, H2BC8, PRDM6, CLDN8, TMEM179B, MAP3K13, ZNF43, SIAH2, LCA5L, ARHGEF26, TSPYL5, GRHL2, GZF1, CUL3, ABITRAM, LRRC45,
SVIP, RALGAPB, TMEM116, RPP38, SOD1, CDK7, CNFN, SYTL2, PRORP, DBNDD1, DNAJC28, PABPC5, LAGE3, MTX3, SPMAP2, LRRCC1, CTSF, COL14A1, ZNF251, PGLYRP2, PPIP5K2, PNPLA8, LOC100506368, ZNF440, ASTN2,
RAB21, CFAP92, SERPINA3, FOXA1, THUMPD1, REEP6, RPS21, CCDC91, ZNF664, GGPS1, POLR2K, OAZ3, SLF1, AMPH, DCP2, CSRNP2, UTP23, CRABP2, PPP4R4, GABRG2, EMC3, GRIP1, KCNJ3, FBP1, MOB1B,
ZNF605, VCF1, FYTTD1, YIPF6, TC2N, PRRT3, VTA1, MINDY1, LOC100506827, ZNF442, NADSYN1, ADAM2, COX8A, PLXNA3, ARL16, MRPL13, ANAPC11, ZNF320, SRP54, ZNF41, NXPH3, CNTD1, TRIM62, EMID1, RTN3,
PRPF39, DORIP1, FXYD4, SERAC1, ZNF681, GNMT, ZNF235, VPS35, SLC26A11, ARFGEF1, RAB11FIP3, CACNA1D, LOC388692, TMBIM4, EFNA3, LOC100131691

Low expression (373):
PRPS1, TMEM115, DNAL4, SUN2, MTHFD1L, LOC284648, PGM5, MIXL1, ABHD10, TREX2, LOC100506470, C16orf82, HOXB-AS3, CYB561D2, TUSC2, MAPK1IP1L, GTPBP1, LILRB4, HP, ATP11B, RASSF1, ENO1, SLC9A6, PHYH, CINP,
NSMAF, MEOX1, NPRL2, YBX3, TAF15, KCNK4, HNRNPH3, PELO, SGPP1, SRRM2, SOAT1, CCDC196, TTYH2, QSOX2, PDE4A, PIK3R5, PRKD3, VSX1, UBR4, IQCF2, BAAT, KIAA0087, GARS1, AIRE, LYAR,
PDIA6, RPPH1, RNF145, SLC39A5, TRIM17, CHST13, FGF11, CAD, RIC8A, ALDH1B1, ODC1, PALS2, TAL1, PTGDR2, OSBPL3, TLX2, SLCO5A1, SEL1L2, ANKS6, ZNF622, TAS1R2, HAPLN2, AKR1B1, NDN, LOC389906,
PINX1, CAMK2D, LOC645321, IGF2BP3, PCDHGA9, LPCAT4, EIF3A, BET1L, NGF, POLR2A, NDUFS1, FLJ32154, SPAM1, GABARAPL1, YOD1, LILRA2, SMIM43, BTG3, C15orf32, KCNB1, NDUFS6, ZDHHC4, FOXP3, ATP2B2, HADHA,
CNBP, KIAA2013, MMP28, SMIM8, C10orf55, PDCD11, AMPD2, SLC7A1, NOP56, COL7A1, ZNF366, STAT5A, HYAL2, TUT4, CYLC1, CCDC152, KMT2A, TDRD1, PHRF1, ATAD3A, GNE, NBAS, EEFSEC, TEX44, NSFL1C,
INO80, TSSK6, SBF1, CEACAM19, LOC100507384, SIRT3, DCP1B, TTTY14, PFKP, SKAP2, SLC26A7, SNX20, C3orf36, MPIG6B, PPIL3, DTX1, PRG2, DAW1, CHL1, PDCD1, GKN1, SLC35F2, IL10, RELN, HOXB5,
CCKAR, ISY1, LOC100506558, TNP1, PKD2, EHBP1, NANOS2, EIF3D, DGKI, ZNF683, KCTD16, PWRN2, LOC145783, UNC13A, COL19A1, ADRA1A, EIF3L, DDIT4, RIPPLY2, SRRM1, UCN, TMEM140, MRPS31, SIRPG, ACOT11,
FAM135A, CIMAP1C, NFATC2, SFTA1P, ENO3, AMPD1, GTPBP8, NPPC, ANGPTL4, FXYD5, BHMT2, ROR2, TCEAL8, CA5A, VCL, GPR146, INS, SNUPN, TAF1D, PCDHGC3, COX5A, MED10, FLJ20712, MYPN, LY6G6E,
RRAS2, DBIL5P, TSHZ2, SF3B1, CLN5, COL13A1, PLEKHG5, CHRNA5, SLC39A12, HPS5, LOC90784, DUSP7, IGHV3-23, ITM2C, CEP72, PLEKHG4B, NKAIN3, HLA-DQA1, CDKL1, FBP2, LBX1, MTRR, RNASEH1, DLGAP3, EMC1,
SACS, AVEN, PM20D2, CCIN, DIO3, MAPK12, MTO1, SMC3, KRT1, MSRA, CA6, PLEKHM3, CARD11, FILIP1, TNRC6B, RANBP17, MESD, PSMD3, PARP3, POGLUT1, LOC100506289, MKRN7P, ABCC4, PSME4, CACNA1G,
HOXC12, TDRD6, CHI3L1, SDHAF3, ZNF503, LDHB, CCER1, PCBP1, LRRC20, SLC4A1AP, PLEKHM2, HNF4A, MGST2, CYP2E1, NUFIP1, USB1, RPL4, PDCD7, TMEM59L, IMMT, SPMIP2, BRD2, PEX14, GMFG, CLYBL,
ADAM17, VNN3P, LOC100506548, BST1, GAR1, DCPS, EXOC3, TWNK, SHISA7, ELOA, ISM1, CBL, PREX2, HERC2, WDR3, ARL6IP6, NSMCE3, FOXC2, RUVBL1, TMEM74, EDC3, PELP1, CFAP58, PLN, MALSU1,
CYP11B1, PLCH2, PIAS1, DDX24, ABCD1, S100A5, AXDND1, LOC100505718, PSMD11, SLC18A2, SH3TC2, CCL17, ACTC1, CENPO, C16orf86, TCEAL9, SHC3, FAM99B, LILRB3, ZG16, MAL, MSTN, CFAP73, NOL9, BHLHE22,
SEL1L3, NLRX1, ARHGAP26, LIMS1, ALAS1, QDPR, SPMIP8, TACR1, MOXD1, B4GALT4, RHD, LRP12, PIK3R4, TMPRSS5, EEPD1, C1GALT1, NABP1, SCAMP2, SNCG, EYA3, BPIFA3, HROB, YLPM1, PPFIA4, AATF,
TRIM29, BMP8A, ASPHD2, E2F3, BSND, AHDC1, PSMF1, CDC14B, TKT, TEX101, ATP11A, MYOM3, DSCAM, CCNYL1, PAQR7, WDR81, CCDC82, POLN, OPN3, IRX1, LCN10, FZD2, SOX6

Set: HCC1500
disease: primary ductal carcinoma (Cell Line Ontology, CLO_0003639)
